# abnormal pons morphology

Organism: Mus musculus
Source: Mouse Genome Informatics, Mammalian Phenotype annotations of single-gene genotypes

any structural anomaly of the band of nerve fibers in the brain connecting the medulla oblongata and the mesencephalon; this region conveys information about movement from the cerebral hemisphere to the cerebellum

Genes whose perturbation gives this phenotype (15):
- Galc (galactosylceramidase): Galc<twi>/Galc<twi> PMID:12270695
- Gbx2 (gastrulation brain homeobox 2): Gbx2<tm1.1Mrt>/Gbx2<tm1.1Mrt> PMID:9247335
- Hoxa1 (homeobox A1): Hoxa1<tm1Mrc>/Hoxa1<tm1Mrc> PMID:1346922
- Hoxb2 (homeobox B2): Hoxb2<tm3.2Fmr>/Hoxb2<tm3.2Fmr> PMID:23408898
- Kif2a (kinesin family member 2A): Kif2a<tm1Noh>/Kif2a<tm1Noh> PMID:12887924
- Luzp1 (leucine zipper protein 1): Luzp1<tm1Acch>/Luzp1<tm1Acch> PMID:18801334
- Naglu (alpha-N-acetylglucosaminidase (Sanfilippo disease IIIB)): Naglu<tm1Efn>/Naglu<tm1Efn> PMID:10588735
- Nefl (neurofilament, light polypeptide): Nefl<tm2.1Liem>/Nefl<+> PMID:25552649
- Nfib (nuclear factor I/B): Nfib<tm1Rmg>/Nfib<tm1Rmg> PMID:15632069
- Npc1 (NPC intracellular cholesterol transporter 1): Npc1<m1N>/Npc1<m1N> PMID:12692847
- Pikfyve (phosphoinositide kinase, FYVE type zinc finger containing): Pikfyve<Gt(AT0926)Wtsi>/Pikfyve<Gt(AT0926)Wtsi> PMID:23047693
- Tor1a (torsin family 1, member A (torsin A)): Tor1a<tm1Calak>/Tor1a<tm1Calak> PMID:27168150
- Trappc9 (trafficking protein particle complex 9): Trappc9<em1Xyli>/Trappc9<em1Xyli> PMID:33208359
- Usp14 (ubiquitin specific peptidase 14): Usp14<ax-J>/Usp14<ax-J> PMID:5855800
- Vac14 (Vac14 homolog (S. cerevisiae)): Vac14<Gt(RRP155)Byg>/Vac14<Gt(RRP155)Byg> PMID:17956977

Further genes annotated to more specific terms (34):
- Sod2 (superoxide dismutase 2, mitochondrial)
- Dcc (DCC netrin 1 receptor)
- Park7 (Parkinson disease (autosomal recessive, early onset) 7)
- Cacna2d2 (calcium channel, voltage-dependent, alpha 2/delta subunit 2)
- Ntrk2 (neurotrophic tyrosine kinase, receptor, type 2)
- Atoh1 (atonal bHLH transcription factor 1)
- Rnf180 (ring finger protein 180)
- Hoxa2 (homeobox A2)
- Grid2 (glutamate receptor, ionotropic, delta 2)
- Phox2b (paired-like homeobox 2b)
- Magee2 (MAGE family member E2)
- Ascl1 (achaete-scute family bHLH transcription factor 1)
- Agtpbp1 (ATP/GTP binding protein 1)
- Clcf1 (cardiotrophin-like cytokine factor 1)
- Bcl2 (B cell leukemia/lymphoma 2)
- Adgrg1 (adhesion G protein-coupled receptor G1)
- Prkn (parkin RBR E3 ubiquitin protein ligase)
- Il17rd (interleukin 17 receptor D)
- Cntfr (ciliary neurotrophic factor receptor)
- Hoxb1 (homeobox B1)
- Efcab3 (EF-hand calcium binding domain 3)
- Hgs (HGF-regulated tyrosine kinase substrate)
- Phox2a (paired-like homeobox 2a)
- Ntn1 (netrin 1)
- Nrp1 (neuropilin 1)
- Kcnj6 (potassium inwardly-rectifying channel, subfamily J, member 6)
- Atp2b2 (ATPase, Ca++ transporting, plasma membrane 2)
- Casp2 (caspase 2)
- Nmnat2 (nicotinamide nucleotide adenylyltransferase 2)
- Bax (BCL2-associated X protein)
- Otof (otoferlin)
- Vegfa (vascular endothelial growth factor A)
- Rora (RAR-related orphan receptor alpha)
- Dst (dystonin)

Identifier: MP:0000848
Synonyms: abnormal pons Varolii morphology
Parent terms: is a abnormal metencephalon morphology; is a abnormal brainstem morphology
Child terms with annotated genes: absent superior olivary complex nucleus (1); abnormal facial motor nucleus morphology (14); abnormal trigeminal motor nucleus morphology (4); abnormal locus ceruleus morphology (7); abnormal cochlear VIII nucleus morphology (10); abnormal pons size (3); abnormal pontine nuclei morphology (7)
